PMC9468827-Table1.XLSX-GSE26644-GSE26644-R-up
Homo sapiens, Enrichr library Rummagene signatures

Study: PMC9468827, GSE26644
Set type: gene sets mined from supplementary tables of open-access papers
Resource: https://rummagene.com/

Labelled up (186):
A2M, ABCA3, ABI1, ACTA2, ADM, AKAP12, ALDH3B2, ALG13, ANG, ANKRD37, APOC1, ARL4A, ATP2A1, ATP5F1C, BBOX1, BCL11A, BGN, BID, BMAL1, BNIP3L, BRK1, CA2, CA9, CACNA1H, CALM2,
CAMTA1, CCL27, CCT3, CD36, CGNL1, CHPT1, CNKSR3, COL1A2, COL6A1, COXFA4L2, CPA4, CRIP1, CRIP2, CSTF3, CXADR, CYP1B1, DACH1, DBNDD2, DDX5, DENND11, DEXI, DIAPH2, DIAPH3, DIPK1C, DOCK11,
DPYSL2, DSC2, DSG3, DYM, EEIG2, EFNB2, EGR3, EIF1B, EIF3F, EIF4G2, EMP1, EVI2A, FABP5, FABP5P3, FABP6, FAM13A, FAM171A1, FAP, FBLN7, FERMT2, FLRT3, FOS, FOXQ1, FTH1, GABRP,
GALK1, GJB6, GNMT, GPC6, GPI, GTF2IRD2, GTF2IRD2B, HEBP1, HSPA2, HTRA1, ID2, IFRD2, IGFBP3, IMPDH2, INHBB, INSIG1, IRS2, KLF13, KLHL28, KRT16, KRT5, KRT6A, KRT6B, KRT6C, KRTAP7-1,
LGALS7, LGALS7B, LIMCH1, LIX1L, LMNA, LY6D, MACROD1, MB, MEIOB, MEX3C, MGP, MGST3, MIX23, MRPL23, MT1X, MT2A, MTFP1, MXRA7, MYCN, MYH4, MYL1, NCALD, NEB, NFIB, NFIL3,
NMT2, NOG, NOS3, OLFM4, OTOP2, P4HA1, PAM, PCM1, PFKL, PIK3R1, PJA1, PLIN2, PMP22, PPP1CB, PPP1R1B, PPP2R3C, PRIM1, PRPSAP2, RAB27B, RALA, RAP2A, RC3H2, RERG, RIPK4, RNASE4,
RNMT, RPS3, RYR3, S100A4, S100A7, S100A7A, S100A7P3, SAP30, SLC25A5, SMG6, SNX8, SRD5A1, SUB1, SUSD4, SYN1, TAF15, TAF1D, TCEAL3, TCEAL5, TECR, TFAP2B, TLK2, TMEM45A, TMEM60, TRIM2,
TSC22D3, UBE2Q2, UGCG, UHMK1, UNC5A, UXT, VPS26C, VTCN1, ZNF22, ZNF385A, ZNF395
